Angiosarcoma
Homo sapiens, Human Phenotype Ontology gene annotations

Identifier: HP:0200058
Parent terms: is a Soft tissue sarcoma

Genes with this phenotype in their diseases (2):
- EPHB4 (EPH receptor B4): Meige disease (ORPHA:90186, occasional)
- FLT4 (fms related receptor tyrosine kinase 4): Milroy disease (ORPHA:79452, occasional)
